Organism: Homo sapiens
Source: DSigDB
Evidence: ChEMBL activity

Targets (1):
- ABCB1 (ATP binding cassette subfamily B member 1)

Compound: Lopinavir
